TP53 (Homo sapiens): relations recorded in curated interaction databases (part 3 of 4)

TP53 interacts with NABP2 (BioGRID) [PMID 23184057]; NADSYN1 (BioGRID) [PMID 32807901]; NAE1 (IntAct) [PMID 17098746]; NAP1L1 (IntAct/BioGRID/HPRD) [PMID 14966293]; NAT10 (BioGRID) [PMID 26882543, 32807901]; NBN (IntAct/BioGRID) [PMID 32807901, 35140242]; NBR1 (BioGRID) [PMID 32807901]; NCAM2 (BIND) [PMID 14980218]; NCAPD3 (BioGRID) [PMID 32807901]; NCAPH (BioGRID) [PMID 32807901]; NCBP2 (IntAct) [PMID 32960270]; NCL (IntAct/BioGRID/HPRD) [PMID 12138209, 22103682, 26238070, 32807901]; NCOA1 (BioGRID) [PMID 10551785]; NCOA2 (IntAct/BioGRID) [PMID 20195357]; NCOA3 (BioGRID) [PMID 10551785]; NCOA6 (IntAct/DIP/BioGRID) [PMID 19433796, 32807901]; NCOR1 (BioGRID) [PMID 19011633, 24157709, 34795231]; NCOR2 (BIND/IntAct) [PMID 15735750, 15897882, 16009130, 24449765]; NDN (IntAct/BioGRID/HPRD) [PMID 10347180, 18753379, 23785149, 24722188, 26871637, 32529326 and 1 more]; NDRG4 (BioGRID) [PMID 26053091]; NDUFA11 (BioGRID) [PMID 32807901]; NDUFA3 (BIND) [PMID 16009130]; NEDD1 (BioGRID) [PMID 32807901]; NEDD8 (IntAct/BioGRID/HPRD) [PMID 16620772, 17098746, 22653443, 32807901]; NEIL3 (IntAct/BioGRID) [PMID 25402006].
TP53 interacts with NEK9 (BioGRID) [PMID 32807901]; NELFA (IntAct/BioGRID) [PMID 34591612]; NEURL4 (IntAct/BioGRID) [PMID 22653443, 28977907]; NF2 (BioGRID) [PMID 28205554]; NFATC1 (IntAct/BioGRID) [PMID 25609649]; NFE2L2 (BioGRID) [PMID 35216629]; NFKB1 (HPRD) [PMID 14678988]; NFKB2 (BioGRID) [PMID 32807901]; NFKBIA (BioGRID/HPRD) [PMID 11799106, 15969767, 32912968]; NFRKB (BioGRID) [PMID 34795231]; NFS1 (IntAct) [PMID 20227041]; NFYA (IntAct/BioGRID/HPRD) [PMID 15831478, 16959611, 21930790, 23908595]; NFYB (IntAct/BioGRID/HPRD) [PMID 15831478, 16959611, 23734815]; NGFR (BioGRID) [PMID 27282385]; NHLRC2 (BioGRID) [PMID 32807901]; NHSL1 (BioGRID) [PMID 32807901]; NIN (IntAct/BioGRID) [PMID 26638075]; NINL (IntAct/BioGRID) [PMID 26638075]; NKRF (BioGRID) [PMID 32807901]; NLK (BioGRID) [PMID 24926618]; NME4 (BioGRID) [PMID 25144556]; NMT1 (IntAct/BioGRID/HPRD) [PMID 16530191]; NMT2 (IntAct/BioGRID/HPRD) [PMID 16530191]; NNT (BioGRID) [PMID 32807901]; NOC2L (IntAct/BioGRID) [PMID 16322561, 20959462].
TP53 interacts with NOC3L (BioGRID) [PMID 32807901]; NOL10 (BioGRID) [PMID 32807901]; NOL3 (IntAct/DIP) [PMID 18087040]; NOL9 (BioGRID) [PMID 32807901]; NOMO1 (BioGRID) [PMID 32807901]; NOP2 (BioGRID) [PMID 32807901]; NOP53 (BioGRID) [PMID 22522597]; NOP56 (BioGRID) [PMID 32807901]; NOTCH4 (BioGRID) [PMID 21402876]; NPAS3 (IntAct/BioGRID) [PMID 25609649]; NPEPPS (BioGRID) [PMID 32807901]; NPIPB13 (BioGRID) [PMID 20308539]; NPLOC4 (BioGRID) [PMID 32807901]; NPM1 (IntAct/BioGRID/HPRD) [PMID 12080348, 15082766, 15144954, 15310764, 15964625, 16376884 and 4 more]; NPRL3 (BioGRID) [PMID 20308539]; NQO1 (DIP/BioGRID/HPRD) [PMID 12529318, 14634213, 26078718, 26540344]; NR0B2 (IntAct/BioGRID) [PMID 22575647, 22737255]; NR1I2 (BioGRID) [PMID 23536728]; NR2F6 (BIND) [PMID 16009130]; NR3C1 (BIND/BioGRID/HPRD) [PMID 9215863, 11080152, 11562347]; NR4A1 (IntAct/BioGRID/HPRD) [PMID 17139261, 23071566]; NRDC (IntAct/BioGRID) [PMID 22653443, 32807901]; NRIP1 (BIND/BioGRID) [PMID 14980218, 32807901]; NRP1 (BioGRID) [PMID 34709727]; NSD2 (BioGRID) [PMID 27249653, 30013191].
TP53 interacts with NT5C2 (IntAct) [PMID 22653443]; NTHL1 (BIND/BioGRID) [PMID 15358233]; NTS (BIND) [PMID 15735750, 15897882, 16009130]; NUAK1 (IntAct/BioGRID) [PMID 21317932]; NUB1 (BioGRID) [PMID 20101219]; NUDT16L1 (IntAct) [PMID 22653443]; NUFIP2 (BioGRID) [PMID 32807901]; NUMB (IntAct/DIP/BioGRID) [PMID 18172499, 22157679, 23881403, 27106262, 28223335, 29269425 and 1 more]; NUP133 (BioGRID) [PMID 32807901]; NUP155 (BioGRID) [PMID 29653964, 32807901]; NUP160 (BioGRID) [PMID 32807901]; NUP43 (BioGRID) [PMID 26912792]; NUP88 (BioGRID) [PMID 29653964]; NUPR1 (BioGRID) [PMID 32780723]; NXF1 (BioGRID) [PMID 32807901]; OAS2 (BioGRID) [PMID 32807901]; OAZ1 (BIND) [PMID 16009130]; OBSL1 (IntAct/BioGRID) [PMID 22653443, 23443559, 24711643, 25609649, 31152661]; OCRL (BioGRID) [PMID 32807901]; ODR4 (BioGRID) [PMID 32807901]; OFD1 (IntAct/BioGRID) [PMID 26638075]; OGA (IntAct/BioGRID) [PMID 28319083, 32807901]; OGDH (BioGRID) [PMID 32807901]; OGT (BioGRID) [PMID 32994395]; OLA1 (IntAct/BioGRID) [PMID 22653443, 34591612].
TP53 interacts with OR6C75 (BioGRID) [PMID 32807901]; ORC1 (BioGRID) [PMID 32807901]; ORC2 (BioGRID) [PMID 19197159]; OSBP (BioGRID) [PMID 32807901]; OSBPL11 (BioGRID) [PMID 32807901]; OSBPL9 (BioGRID) [PMID 32807901]; OSGEPL1 (BIND) [PMID 15780936, 16009130]; OSTM1 (BIND) [PMID 15660129, 15674334, 15856012, 15989967, 16009130]; OTUB1 (IntAct/BioGRID) [PMID 22124327, 24403071, 27561390]; OTUD1 (BioGRID) [PMID 28216291]; OTUD3 (BioGRID) [PMID 32571254]; OTUD5 (IntAct/BioGRID) [PMID 19615732, 24143256, 25499082]; P3H1 (BioGRID) [PMID 32807901]; P3H2 (BioGRID) [PMID 32807901]; PABPC1 (BioGRID) [PMID 23443559, 25144556, 32807901]; PABPC3 (BioGRID) [PMID 32807901]; PABPC4 (BioGRID) [PMID 32807901]; PACS1 (BioGRID) [PMID 32807901]; PADI1 (IntAct/BioGRID) [PMID 25402006]; PADI4 (BioGRID) [PMID 18505818, 20190809]; PAFAH1B3 (IntAct/BioGRID/HPRD) [PMID 16169070]; PAGR1 (IntAct) [PMID 19039327]; PAK4 (BioGRID) [PMID 28542136]; PAK5 (IntAct/BioGRID) [PMID 32707033]; PALLD (BioGRID) [PMID 32807901].
TP53 interacts with PALS1 (IntAct) [PMID 22653443]; PAN2 (BioGRID) [PMID 23398456]; PAN3 (BioGRID) [PMID 32807901]; PAPOLA (BioGRID) [PMID 32807901]; PARD3 (IntAct) [PMID 22653443]; PARK7 (BioGRID) [PMID 18042550, 22683601]; PARN (BioGRID) [PMID 32807901]; PARP1 (IntAct/DIP/BioGRID/HPRD) [PMID 9312059, 9565608, 12898523, 14627987, 15044383, 32807901 and 1 more]; PATZ1 (BioGRID) [PMID 24336083, 25755280]; PAX5 (BioGRID) [PMID 25609649]; PAXBP1 (BIND) [PMID 14980218]; PAXIP1 (IntAct/DIP/BioGRID) [PMID 19433796, 32807901]; PBK (BIND/IntAct/BioGRID/HPRD) [PMID 14623878, 15607964, 15674334, 17482142, 20622899, 32237067]; PC (BioGRID) [PMID 31152661, 32807901]; PCBP1 (BIND/BioGRID) [PMID 15780936, 16009130, 23443559, 34795231]; PCCA (BioGRID) [PMID 31152661]; PCCB (BioGRID) [PMID 31152661]; PCDHA4 (IntAct/BioGRID/HPRD) [PMID 16169070]; PCMT1 (BioGRID) [PMID 23443559]; PCNA (BioGRID) [PMID 16861890, 27407148, 33166398, 34645785, 34795231]; PDCD11 (BioGRID) [PMID 32807901]; PDCD5 (BioGRID) [PMID 22914926, 25499082, 36578176]; PDCD6 (BioGRID) [PMID 23443559]; PDE10A (BIND) [PMID 15660129, 15674334, 15856012, 15989967, 16009130]; PDE12 (BioGRID) [PMID 32807901].
TP53 interacts with PDGFRA (BioGRID) [PMID 28205554]; PDHA1 (IntAct/BioGRID) [PMID 29128334]; PDIA4 (BioGRID) [PMID 32807901]; PDLIM7 (BioGRID) [PMID 21060154]; PDPR (BioGRID) [PMID 32807901]; PDXK (BioGRID) [PMID 32807901]; PDZD4 (BioGRID) [PMID 32807901]; PECR (BioGRID) [PMID 32807901]; PELI1 (BioGRID) [PMID 30987826]; PELI2 (BioGRID) [PMID 30987826]; PELP1 (BioGRID) [PMID 24786831, 27626385]; PENK (BIND) [PMID 14623878, 15607964, 15674334]; PER2 (BioGRID) [PMID 25103245, 27834218]; PES1 (IntAct/BioGRID) [PMID 25609649]; PEX26 (IntAct) [PMID 32814053]; PFAS (BioGRID) [PMID 32807901]; PFDN5 (BIND) [PMID 15735750, 15897882, 16009130]; PFKM (BioGRID) [PMID 32807901]; PGAM2 (BioGRID) [PMID 34795231]; PGM3 (BioGRID) [PMID 32807901]; PGR (BIND) [PMID 8940078, 9235949]; PHB1 (IntAct/BioGRID/HPRD) [PMID 14500729, 16319068, 20134482, 24380853]; PHC3 (IntAct/BioGRID) [PMID 27705803]; PHF1 (IntAct/BioGRID) [PMID 18385154, 23150668, 27705803, 33961781]; PHF20 (BioGRID) [PMID 22864287].
TP53 interacts with PHKA2 (BioGRID) [PMID 23443559]; PHKB (BioGRID) [PMID 23443559]; PHKG2 (BioGRID) [PMID 23443559]; PIAS1 (BIND/IntAct/BioGRID/HPRD) [PMID 10380882, 11583632, 11867732, 15133049, 20805487, 25241761 and 1 more]; PIAS2 (IntAct/BioGRID) [PMID 11867732, 18230642, 18624398, 19339993, 25241761, 34795231]; PIAS3 (BioGRID) [PMID 34795231]; PIAS4 (BIND/IntAct/BioGRID/HPRD) [PMID 11388671, 15383276]; PIK3C3 (BioGRID) [PMID 32807901]; PIK3CA (IntAct) [PMID 32606738]; PIK3R3 (IntAct) [PMID 32606738]; PIM3 (IntAct/BioGRID) [PMID 32707033]; PIN1 (BIND/IntAct/BioGRID/HPRD) [PMID 12388558, 12397362, 16009130, 17906639, 21741598, 21900206]; PIP (BioGRID) [PMID 33961781]; PIP4K2C (IntAct/BioGRID) [PMID 34591612, 34591642]; PIP5K1C (BioGRID) [PMID 32807901]; PIPOX (BioGRID) [PMID 32807901]; PISD (BIND) [PMID 14980218]; PIWIL1 (BioGRID) [PMID 20308539]; PKDREJ (HPRD) [PMID 12136662]; PKM (BioGRID) [PMID 27810895, 31594538, 32807901]; PLA2G4A (BioGRID) [PMID 32807901]; PLAA (BioGRID) [PMID 32807901]; PLAGL1 (BioGRID/HPRD) [PMID 11360197]; PLCB4 (BioGRID) [PMID 32807901]; PLCE1 (BioGRID) [PMID 32066565].
TP53 interacts with PLCG1 (BioGRID) [PMID 32807901]; PLCG2 (IntAct/BioGRID) [PMID 25814554]; PLCH2 (BioGRID) [PMID 32807901]; PLD1 (BioGRID) [PMID 32807901]; PLEKHA4 (BioGRID) [PMID 31091453]; PLG (BioGRID) [PMID 32807901]; PLK1 (IntAct/BioGRID/HPRD) [PMID 15024021, 16753148, 19833129, 22653443]; PLK3 (BioGRID/HPRD) [PMID 11551930, 12242661]; PLOD3 (IntAct/BioGRID) [PMID 22653443, 32807901]; PML (IntAct/BioGRID/HPRD) [PMID 11025664, 11080164, 11704853, 12006491, 12915590, 14976551 and 6 more]; PMS1 (BioGRID) [PMID 32807901]; PMS2 (BioGRID) [PMID 32807901]; PNISR (BioGRID) [PMID 32807901]; PNKP (BIND) [PMID 16009130]; PNLDC1 (BioGRID) [PMID 32807901]; PNN (IntAct) [PMID 34591642]; PNP (IntAct/BioGRID/HPRD) [PMID 16169070]; POGLUT3 (BioGRID) [PMID 32807901]; POLA1 (BioGRID/HPRD) [PMID 11917009]; POLD1 (BioGRID) [PMID 32807901]; POLDIP2 (BioGRID) [PMID 23443559]; POLI (BioGRID) [PMID 27407148, 33166398, 34165573, 34645785]; POLK (BioGRID) [PMID 32807901]; POLR2A (BioGRID) [PMID 21829606]; POLR2B (BioGRID) [PMID 32807901].
TP53 interacts with POLR2C (BioGRID) [PMID 34079125]; POLR3B (BioGRID) [PMID 35271311]; POLRMT (IntAct/BioGRID) [PMID 25609649]; POP1 (BioGRID) [PMID 32807901]; PPA1 (IntAct/BioGRID/HPRD) [PMID 16169070]; PPARA (BIND) [PMID 14980218]; PPARG (BioGRID) [PMID 29295932, 30699358]; PPARGC1A (BioGRID) [PMID 22099309]; PPFIBP1 (BioGRID) [PMID 23443559]; PPIB (BioGRID) [PMID 29876924]; PPID (BioGRID) [PMID 15004035]; PPIF (IntAct) [PMID 22726440]; PPIL1 (BIND) [PMID 15574328]; PPM1B (BioGRID) [PMID 32807901]; PPM1D (BioGRID/HPRD) [PMID 17936559, 28027003, 32807901, 33503543]; PPM1G (IntAct) [PMID 22653443]; PPP1CA (IntAct/BioGRID/HPRD) [PMID 15231748]; PPP1CC (IntAct/BioGRID/HPRD) [PMID 17274640]; PPP1R10 (IntAct/BioGRID) [PMID 34591612]; PPP1R12A (BioGRID) [PMID 25144556]; PPP1R13B (IntAct/BioGRID) [PMID 21513714, 32828017]; PPP1R13L (BIND/IntAct/DIP/BioGRID/HPRD) [PMID 12524540, 15558054, 17906639, 18275817, 19246451, 20840860 and 4 more]; PPP2CA (BIND/BioGRID/HPRD) [PMID 12556559, 21460856]; PPP2R1A (IntAct/BioGRID) [PMID 12665691, 17245430, 25241761]; PPP2R2A (IntAct) [PMID 17245430].
TP53 interacts with PPP2R2B (HPRD) [PMID 17245430]; PPP2R5B (BioGRID) [PMID 32807901]; PPP2R5C (IntAct/BioGRID) [PMID 17245430, 21460856, 25241761]; PPP3CA (BioGRID) [PMID 23443559]; PPP3R1 (BioGRID) [PMID 23443559]; PPP4C (BioGRID) [PMID 9837938]; PPWD1 (BioGRID) [PMID 32807901]; PRAM1 (BioGRID) [PMID 14976551]; PRAME (BioGRID) [PMID 32807901]; PRDM11 (BioGRID) [PMID 32807901]; PRDM2 (BioGRID) [PMID 20594067]; PRDX1 (BioGRID) [PMID 32807901]; PRDX2 (BioGRID) [PMID 32807901]; PRDX6 (BIND/BioGRID) [PMID 16025114, 32807901]; PREP (BioGRID) [PMID 32807901]; PRICKLE4 (BIND) [PMID 15660129, 15674334, 15856012, 15989967, 16009130]; PRIM1 (HPRD) [PMID 11917009]; PRKAA1 (BioGRID) [PMID 29172540]; PRKAB2 (IntAct/BioGRID) [PMID 27107012]; PRKCA (HPRD) [PMID 9935181]; PRKCD (IntAct/BioGRID) [PMID 16314418, 16377624]; PRKCI (BioGRID) [PMID 32807901]; PRKCSH (BioGRID) [PMID 32807901]; PRKD1 (BioGRID) [PMID 12628923]; PRKD3 (BioGRID) [PMID 32807901].
TP53 interacts with PRKDC (BioGRID/HPRD) [PMID 8940078, 9363941, 9679063, 9744860, 10470151, 10601022 and 6 more]; PRKN (BioGRID) [PMID 28395174, 35256949, 35509820, 35987950]; PRKRA (HPRD) [PMID 9010216]; PRMT1 (BIND/BioGRID/HPRD) [PMID 15186775, 34728620]; PRMT3 (BioGRID) [PMID 21942715]; PRMT5 (BioGRID) [PMID 25144556, 31570706, 32807901]; PRMT7 (BioGRID) [PMID 32807901]; PRNP (BioGRID) [PMID 36543142]; PROSER1 (BioGRID) [PMID 32807901]; PRPF3 (BioGRID) [PMID 32807901]; PRPF8 (BioGRID) [PMID 31152661, 32807901]; PRRC2A (BioGRID) [PMID 23443559]; PRRC2C (BioGRID) [PMID 23443559]; PSCA (BIND) [PMID 14623878, 15607964, 15674334]; PSMA1 (BioGRID) [PMID 35831314]; PSMA3 (BioGRID) [PMID 36291102]; PSMB3 (BioGRID) [PMID 20080206]; PSMB4 (IntAct/BioGRID) [PMID 35140242]; PSMC1 (IntAct) [PMID 22653443]; PSMC3 (BioGRID) [PMID 20479273]; PSMC4 (BIND/BioGRID) [PMID 16009130, 36396725]; PSMC5 (BioGRID) [PMID 17224908, 20479273]; PSMD1 (BioGRID) [PMID 32807901]; PSMD10 (BioGRID) [PMID 16023600]; PSMD11 (IntAct/BioGRID/HPRD) [PMID 16169070].
TP53 interacts with PSMD2 (IntAct/BioGRID) [PMID 22653443, 32807901]; PSMD4 (BioGRID) [PMID 20479273, 24121268, 31647545]; PSMD5 (IntAct) [PMID 22653443]; PSMD6 (BioGRID) [PMID 24258024]; PSMD7 (IntAct/BioGRID) [PMID 35140242]; PSME3 (IntAct/BioGRID/HPRD) [PMID 18309296, 21084564]; PSMG1 (BIND) [PMID 14980218]; PSPC1 (BioGRID) [PMID 32807901, 35271311]; PTBP3 (IntAct) [PMID 22575643]; PTCD3 (BioGRID) [PMID 23443559]; PTDSS2 (BioGRID) [PMID 32807901]; PTEN (BIND/BioGRID/HPRD) [PMID 12620407, 14559824, 16025114, 18339852, 24141722]; PTGES3 (BioGRID) [PMID 15004035]; PTGS2 (BIND/BioGRID/HPRD) [PMID 11687965, 15608668, 15707991, 16928824, 19465063, 21187340 and 1 more]; PTH (BioGRID) [PMID 32807901]; PTK2 (IntAct/BioGRID/HPRD) [PMID 15855171, 18206965, 19857493, 25241761, 27736841]; PTPN14 (BioGRID) [PMID 32807901]; PTPN4 (BIND) [PMID 15780936, 16009130]; PTPRF (BioGRID) [PMID 32807901]; PTPRU (BioGRID) [PMID 32807901]; PTTG1 (BIND/BioGRID/HPRD) [PMID 12355087, 19117984]; PTTG1IP (BioGRID) [PMID 24506068, 25408419]; PUS7L (BioGRID) [PMID 32807901]; PVR (BioGRID) [PMID 32807901]; PVT1 (BIND) [PMID 14623878, 15607964, 15674334].
TP53 interacts with PWP1 (BioGRID) [PMID 32807901]; PWP2 (BioGRID) [PMID 32807901]; PXK (BioGRID) [PMID 33961781]; PXN (BioGRID) [PMID 34079125]; PYCR3 (IntAct) [PMID 22653443]; PYGL (IntAct/BioGRID) [PMID 32807901, 34591642]; PYHIN1 (BioGRID) [PMID 32807901]; QPCTL (BIND) [PMID 16009130]; RAB44 (BIND) [PMID 15574328]; RAB4A (IntAct/BioGRID/HPRD) [PMID 16169070]; RAB7A (IntAct/BioGRID) [PMID 27229929]; RABEP1 (BioGRID) [PMID 32807901]; RABGAP1 (IntAct) [PMID 22653443]; RABL6 (BioGRID) [PMID 23572512]; RACK1 (BioGRID) [PMID 32807901]; RAD18 (BioGRID) [PMID 33083020]; RAD23A (BioGRID) [PMID 15064742, 16105547]; RAD50 (IntAct/BioGRID) [PMID 35140242]; RAD51 (IntAct/BioGRID/HPRD) [PMID 8617246, 9380510, 11002423, 11948396, 12606585, 12750285 and 5 more]; RAD54L2 (BioGRID) [PMID 34795231]; RADX (BioGRID) [PMID 32807901]; RAE1 (BioGRID) [PMID 23443559]; RAF1 (BioGRID) [PMID 36244648]; RAG1 (BioGRID) [PMID 27249653]; RAN (BioGRID) [PMID 32807901].
TP53 interacts with RANBP2 (BioGRID) [PMID 22194619, 29379164, 34795231]; RANBP9 (IntAct/BioGRID) [PMID 18307271, 22653443, 32807901]; RANGAP1 (BioGRID) [PMID 34795231]; RAP1B (IntAct/BioGRID) [PMID 21900206]; RAP1GAP (BioGRID) [PMID 32807901]; RAP2C (BioGRID) [PMID 32807901]; RARA (BioGRID/HPRD) [PMID 12080348, 15082766, 15144954, 15310764, 15964625, 16376884 and 5 more]; RASAL1 (BIND) [PMID 15735750, 15897882, 16009130]; RASGRF1 (IntAct) [PMID 16753148]; RASSF1 (HPRD) [PMID 18566590]; RAVER1 (BioGRID) [PMID 23443559]; RB1 (IntAct/BioGRID/HPRD) [PMID 8083962, 10078201, 20871633, 34591642]; RB1CC1 (IntAct/BioGRID) [PMID 20614030, 21775823]; RBBP4 (BioGRID) [PMID 23443559]; RBBP5 (IntAct/DIP/BioGRID) [PMID 15960975, 19433796, 23870121]; RBBP6 (BioGRID) [PMID 9010216]; RBBP7 (BioGRID) [PMID 23443559]; RBCK1 (BioGRID) [PMID 30874541]; RBL1 (IntAct) [PMID 34591642]; RBL2 (IntAct) [PMID 34591642]; RBM10 (BioGRID) [PMID 31591476, 32807901]; RBM14 (BioGRID) [PMID 32807901]; RBM15 (BioGRID) [PMID 32807901]; RBM28 (BioGRID) [PMID 32807901]; RBM3 (BioGRID) [PMID 25144556].
TP53 interacts with RBM39 (BioGRID) [PMID 25144556, 32807901]; RBPJ (IntAct/DIP/BioGRID) [PMID 26302407]; RBSN (BioGRID) [PMID 32807901]; RBX1 (IntAct/BioGRID) [PMID 22653443, 23443559, 30349055, 35831314]; RCC1 (IntAct/BioGRID) [PMID 21900206]; RCC2 (BioGRID) [PMID 32807901]; RCHY1 (IntAct/DIP/BioGRID/HPRD) [PMID 12654245, 17568776, 19043414, 19483087, 20452352, 21084285 and 6 more]; RCN2 (BioGRID) [PMID 23443559]; RDH13 (BioGRID) [PMID 23443559]; RDX (BioGRID) [PMID 32807901]; RECQL (BioGRID) [PMID 32807901]; REL (BioGRID) [PMID 27609421]; RELA (BioGRID) [PMID 17434128, 28205554]; RESF1 (BioGRID) [PMID 34795231]; REST (BioGRID) [PMID 32807901]; REV1 (BioGRID) [PMID 25614517]; RFC1 (BioGRID) [PMID 12509469]; RFC3 (BioGRID) [PMID 23443559]; RFC4 (BioGRID) [PMID 23443559, 34795231]; RFFL (BioGRID/HPRD) [PMID 17121812, 18382127]; RFPL3 (BioGRID) [PMID 32807901]; RFT1 (BioGRID) [PMID 32807901]; RFWD3 (IntAct/DIP/BioGRID) [PMID 20173098]; RING1 (IntAct/BioGRID) [PMID 22907436, 29187402]; RIOK1 (BIND) [PMID 15660129, 15674334, 15856012, 15989967, 16009130].
TP53 interacts with RIPK1 (IntAct) [PMID 25857266]; RIPK4 (BioGRID) [PMID 26972000]; RNASEL (IntAct/BioGRID) [PMID 25609649]; RNF115 (IntAct) [PMID 35044719]; RNF125 (BioGRID) [PMID 25591766]; RNF126 (BioGRID) [PMID 33149608]; RNF128 (BioGRID) [PMID 23370271, 31715145]; RNF138 (BioGRID) [PMID 32451438]; RNF157 (BioGRID) [PMID 35435923]; RNF187 (BioGRID) [PMID 35165289]; RNF19A (BioGRID) [PMID 34184814]; RNF2 (BioGRID) [PMID 22907436, 23318437]; RNF20 (IntAct/BioGRID) [PMID 16337599, 19410543, 31152661, 33868474, 34795231]; RNF220 (BioGRID) [PMID 34795231]; RNF31 (BioGRID) [PMID 33824292]; RNF34 (BioGRID) [PMID 17121812]; RNF38 (BioGRID) [PMID 20308539, 23973461]; RNF39 (BioGRID) [PMID 17719541]; RNF40 (IntAct/BioGRID) [PMID 19410543, 31152661, 33868474, 34795231]; RNF43 (BioGRID) [PMID 21108931]; RNF6 (BioGRID) [PMID 27249653]; RNGTT (BIND) [PMID 15660129, 15674334, 15856012, 15989967, 16009130]; ROCK1 (BioGRID) [PMID 32807901]; RORC (IntAct/BioGRID) [PMID 28514442]; RPA1 (BIND/IntAct/DIP/BioGRID/HPRD) [PMID 2159011, 8663296, 9121469, 11751427, 15489903, 15735006 and 4 more].
TP53 interacts with RPA2 (IntAct/BioGRID) [PMID 25609649]; RPGRIP1L (IntAct/BioGRID) [PMID 26638075, 32807901]; RPL10A (BioGRID) [PMID 23443559, 31152661]; RPL10L (BioGRID) [PMID 23443559]; RPL11 (BioGRID) [PMID 14612427, 15308643, 22467867, 23169665, 23443559, 31152661 and 1 more]; RPL12 (BioGRID) [PMID 23443559, 31152661]; RPL13 (BioGRID) [PMID 23443559, 32807901]; RPL14 (BioGRID) [PMID 23443559, 31152661]; RPL15 (BioGRID) [PMID 23443559, 32807901, 33961781]; RPL17 (BioGRID) [PMID 31152661]; RPL18 (BioGRID) [PMID 23443559, 32807901]; RPL18A (BioGRID) [PMID 23443559]; RPL19 (BioGRID) [PMID 23443559, 31152661]; RPL21 (BioGRID) [PMID 23443559]; RPL23 (BioGRID) [PMID 15308643, 23443559]; RPL23A (BioGRID) [PMID 23443559, 32807901]; RPL24 (BioGRID) [PMID 23443559]; RPL26 (BioGRID) [PMID 20542919, 23443559]; RPL26L1 (BioGRID) [PMID 23443559]; RPL27 (BioGRID) [PMID 23443559, 25144556]; RPL27A (BioGRID) [PMID 32807901]; RPL27AP6 (BioGRID) [PMID 23443559]; RPL28 (BioGRID) [PMID 25144556]; RPL29 (BioGRID) [PMID 32807901]; RPL29P11 (BioGRID) [PMID 25609649].
TP53 interacts with RPL3 (BioGRID) [PMID 23443559, 32807901]; RPL30 (BioGRID) [PMID 23443559]; RPL31 (BioGRID) [PMID 23443559, 31152661]; RPL37A (BioGRID) [PMID 23443559]; RPL39 (BIND) [PMID 15660129, 15674334, 15856012, 15989967, 16009130]; RPL4 (BioGRID) [PMID 23443559, 26908445, 32807901]; RPL5 (IntAct/BioGRID/HPRD) [PMID 7935455, 15308643, 22653443, 23169665, 23443559, 30252118 and 2 more]; RPL6 (BioGRID) [PMID 23443559, 32807901]; RPL7 (BioGRID) [PMID 23443559]; RPL7A (BioGRID) [PMID 23443559, 25144556, 31152661]; RPL8 (BioGRID) [PMID 23443559, 25144556]; RPLP0 (BioGRID) [PMID 23443559, 25144556, 31152661]; RPLP1 (BioGRID) [PMID 31152661]; RPLP2 (BioGRID) [PMID 23443559]; RPN1 (BioGRID) [PMID 32807901]; RPN2 (BioGRID) [PMID 32807901]; RPRD1A (BioGRID) [PMID 23443559]; RPRM (BIND) [PMID 15780936, 16009130]; RPS10 (BioGRID) [PMID 15536084, 23443559]; RPS13 (BioGRID) [PMID 25144556]; RPS14 (BioGRID) [PMID 23443559]; RPS15 (BioGRID) [PMID 23443559]; RPS15P2 (BioGRID) [PMID 23443559]; RPS16 (BioGRID) [PMID 25144556]; RPS17 (BioGRID) [PMID 23443559, 25144556].
TP53 interacts with RPS18 (BioGRID) [PMID 25144556]; RPS19 (BioGRID) [PMID 25144556]; RPS19BP1 (IntAct) [PMID 17964266]; RPS2 (BioGRID) [PMID 23443559, 25144556]; RPS24 (BioGRID) [PMID 23443559, 31152661]; RPS25 (BioGRID) [PMID 23443559]; RPS26 (BioGRID) [PMID 23443559, 23728348]; RPS27 (BioGRID) [PMID 23443559, 32807901]; RPS27A (IntAct/DIP/BioGRID/HPRD) [PMID 12421820, 12640129, 17470788, 17592138, 17936560, 18172499 and 15 more]; RPS3 (IntAct/BioGRID) [PMID 19656744, 31152661]; RPS3A (BioGRID) [PMID 23443559, 25144556, 31152661]; RPS4X (BioGRID) [PMID 25144556, 31152661]; RPS6 (BioGRID) [PMID 23443559]; RPS6KA1 (BioGRID) [PMID 15867353]; RPS6KA2 (BioGRID) [PMID 15867353]; RPS6KA3 (BioGRID) [PMID 15867353]; RPS7 (IntAct/BioGRID) [PMID 17310983, 19683495, 23443559]; RPS8 (BioGRID) [PMID 23443559, 31152661, 32807901]; RPS9 (BIND/BioGRID) [PMID 16009130, 23443559]; RPUSD1 (BioGRID) [PMID 32807901]; RRAD (IntAct/BioGRID) [PMID 34591612]; RREB1 (BioGRID) [PMID 32807901]; RRM2 (DIP/BioGRID/HPRD) [PMID 12615712]; RRM2B (BIND/IntAct/DIP/BioGRID/HPRD) [PMID 12615712, 14623878, 15607964, 15674334, 19015526]; RRP1B (BioGRID) [PMID 23443559, 32807901].
TP53 interacts with RSBN1 (BioGRID) [PMID 32807901]; RSF1 (BioGRID) [PMID 32807901]; RSL1D1 (BioGRID) [PMID 32807901, 34362424, 35597299]; RTN3 (BioGRID) [PMID 32807901]; RTN4 (BioGRID) [PMID 32807901]; RUNDC1 (BioGRID) [PMID 32807901]; RUNX2 (BioGRID) [PMID 23618908]; RUNX3 (BioGRID) [PMID 20353948]; RUVBL1 (IntAct) [PMID 25857266]; RYBP (IntAct/BioGRID) [PMID 19098711, 34316702]; RYK (BioGRID) [PMID 21875946]; S100A1 (IntAct/BioGRID) [PMID 20591429, 31837246, 32497081]; S100A10 (IntAct) [PMID 31837246]; S100A11 (IntAct) [PMID 31837246]; S100A12 (IntAct) [PMID 31837246]; S100A13 (IntAct) [PMID 31837246]; S100A16 (IntAct) [PMID 31837246]; S100A2 (IntAct/HPRD) [PMID 15941720, 20591429, 31837246]; S100A3 (IntAct) [PMID 31837246]; S100A4 (IntAct/BioGRID/HPRD) [PMID 11278647, 11527429, 19740107, 20070253, 20591429, 23752197 and 1 more]; S100A5 (IntAct) [PMID 31837246]; S100A6 (IntAct/BioGRID) [PMID 20591429, 23796514, 31837246]; S100A8 (IntAct/BioGRID/HPRD) [PMID 16169070, 32807901, 35654045]; S100B (BIND/IntAct/BioGRID/HPRD) [PMID 11527429, 15178678, 17010455, 20591429, 31837246]; S100G (BIND) [PMID 15916964].
TP53 interacts with S100P (IntAct) [PMID 31837246]; SACM1L (BioGRID) [PMID 32807901]; SAE1 (IntAct) [PMID 15327968]; SAFB (IntAct/BioGRID) [PMID 21130767]; SAFB2 (IntAct/BioGRID) [PMID 21130767]; SAP18 (IntAct) [PMID 34591642]; SARS1 (IntAct/BioGRID) [PMID 34591612]; SARS2 (BIND/IntAct) [PMID 16009130, 22653443]; SART1 (BioGRID) [PMID 23443559]; SAT1 (IntAct/BioGRID/HPRD) [PMID 16169070]; SATB1 (BioGRID) [PMID 34795231]; SATB2 (BioGRID) [PMID 34795231]; SBDS (BioGRID) [PMID 32198344]; SBNO1 (BioGRID) [PMID 32807901]; SBSN (BioGRID) [PMID 32807901]; SCAMP1 (IntAct/BioGRID/HPRD) [PMID 16713569]; SCAMP2 (BioGRID) [PMID 32807901]; SCAMP3 (BioGRID) [PMID 32807901]; SCAMP4 (BioGRID) [PMID 32807901]; SCARA5 (BIND) [PMID 14623878, 15607964, 15674334]; SCARF2 (BioGRID) [PMID 32807901]; SCN3B (BioGRID) [PMID 31626714]; SCO2 (BioGRID) [PMID 23443559]; SCP2 (BioGRID) [PMID 32807901]; SCYL2 (BioGRID) [PMID 29653964, 32807901].
TP53 interacts with SDHA (BioGRID) [PMID 32807901]; SEC13 (BioGRID) [PMID 29653964]; SEC14L5 (BioGRID) [PMID 32807901]; SEC23A (BioGRID) [PMID 32807901]; SEC24A (BioGRID) [PMID 32807901]; SEC24C (IntAct/BioGRID) [PMID 32807901, 34591612]; SEC24D (BioGRID) [PMID 29653964]; SEC31A (IntAct/BioGRID) [PMID 29653964, 32807901, 34591612]; SEC61A1 (BioGRID) [PMID 32807901]; SEC63 (BIND) [PMID 15660129, 15674334, 15856012, 15989967, 16009130]; SEL1L (BioGRID) [PMID 32807901]; SEMA4B (HPRD) [PMID 18382127]; SENP1 (BioGRID) [PMID 19339993]; SENP3 (BioGRID) [PMID 21316347]; SENP5 (BioGRID) [PMID 34591612]; SEPTIN5 (IntAct) [PMID 34591612]; SEPTIN9 (BioGRID) [PMID 32807901]; SERBP1 (BioGRID) [PMID 16455055]; SERINC1 (BioGRID) [PMID 32807901]; SERPINA9 (BioGRID) [PMID 32807901]; SERPINB9 (IntAct/BioGRID/HPRD) [PMID 16169070]; SERPINH1 (BioGRID) [PMID 17977830]; SET (BioGRID) [PMID 21911363, 27626385, 32807901]; SETD1A (IntAct/BioGRID) [PMID 23870121, 29474905, 31076518]; SETD2 (BioGRID) [PMID 18585004].
TP53 interacts with SETD7 (BIND/IntAct/DIP/BioGRID/HPRD) [PMID 15525938, 16415881, 17108971, 17805299, 21245319, 21988832 and 1 more]; SF3A1 (BioGRID) [PMID 32807901]; SF3A2 (BioGRID) [PMID 32807901]; SF3B1 (BioGRID) [PMID 29653964, 34795231]; SF3B2 (BioGRID) [PMID 23443559]; SF3B3 (BioGRID) [PMID 32807901]; SFI1 (BIND) [PMID 14980218]; SFN (BIND/IntAct/BioGRID) [PMID 11896572, 14517281, 15574328, 16009130, 17546054, 20206173 and 2 more]; SFPQ (BioGRID) [PMID 32807901]; SGK1 (BIND) [PMID 15660129, 15674334, 15856012, 15989967, 16009130]; SH3PXD2B (BioGRID) [PMID 32807901]; SHANK3 (BioGRID) [PMID 32807901]; SHISA5 (HPRD) [PMID 12135983]; SHLD2 (BioGRID) [PMID 32807901]; SIGLEC12 (BIND) [PMID 16009130]; SIN3A (BIND/IntAct/BioGRID/HPRD) [PMID 10521394, 10823891, 11359905]; SIN3B (BioGRID) [PMID 22028823]; SIRT1 (BIND/IntAct/DIP/BioGRID/HPRD) [PMID 11672523, 12006491, 15205477, 17964266, 18235501, 18235502 and 9 more]; SIRT7 (BioGRID) [PMID 22586326]; SIVA1 (BioGRID) [PMID 19590512, 25431847]; SKI (BioGRID) [PMID 21149449]; SKP1 (IntAct/BioGRID) [PMID 22653443, 23443559]; SLAIN2 (BioGRID) [PMID 32807901]; SLC12A4 (IntAct) [PMID 34591642]; SLC16A1 (BioGRID) [PMID 32807901].